# porphyrin-containing compound biosynthetic process

Organism: Homo sapiens
Source: miEAA, miRPathDB GO Biological process mature

microRNAs (2):
- hsa-miR-199a-3p
- hsa-miR-342-5p
